Organism: Homo sapiens
Source: ChEA3 tissue library, brain
Content: genes co-expressed with the factor in samples of this tissue

Co-expressed genes (300):
BTF3L4, LDHAL6CP, FER, CUBN, OR11K1P, PHIP, RUNX1, GAPDHP75, HTN1, RP11-463M14.1, C6orf62, CWF19L1, BCAT1, EPM2AIP1, CA12, CFAP69, NHSL1, ALPK1, CLN5, REV3L, GALR1, ETV5, NBPF14, RPS3P2, PARP15,
SEC22B, GADL1, SPINK13, FOXG1, SOX9, OSBPL9P4, CEP97, TPH2, HNRNPA1P7, TLK1, TENT5A, DUSP6, SFT2D2, RDH16, CYP4F60P, RP11-548B3.3, POGZ, RNF182, RP11-456N14.6, ZNF638, SMIM18, PATE4, CFTR, CHD9, GPATCH2L,
HTRA4, TOP2B, NPAP1, POTEC, MARCKS, ASTN2, TECRL, RP11-749H20.3, NXNL2, CSNK1A1, CREB5, TCF4, EIF4E, SRGAP2C, ACSM2A, RP11-572P18.1, MYORG, THUMPD1, DYNAP, HLTF, TMEM41B, MDM4, AP002962.1, SEMA6A, ANKRD10,
RP11-453N18.1, ZNF292, SLC22A25, TMEM33, MT-CYB, OR13C1P, SLC30A2, PPIP5K2, WTAP, AKR1B15, CTB-167G5.3, LRP8, BEND4, PPP1CB, CCND2, EML4, MCTP2, ABCC9, PUS7L, CYSLTR1, CAPS2, SLC38A2, RP11-386I23.1, THOC2, MAGI3,
SYNE2, ZBTB10, KLF8, EYS, LCLAT1, AGO3, RRAGB, TMEM212, CTD-2554C21.2, BNIP3L, KMT2C, SLC2A3P1, DDX5, SREK1, ZNF471, MAP1B, NFIA, GABPB2, TTC3, ERO1A, NBPF20, STMN1, TP53BP1, TCAF2, KAT6B,
TIGD1, NUP50, CEP170, ZC3H11D, SYCP1, PPP6R3, AL023806.1, RANBP17, CCDC125, DISC1, RP4-635E18.9, MMS22L, ATP5PDP4, RP11-153M7.3, KMT2E, ASB4, OGA, ZNF106, ZNF717, PPP1R12A, EFCAB3, ATP10B, KYNU, DPY19L2, RNF217,
RHOJ, INSL6, INTU, TCF23, RP11-568K15.1, RSPRY1, FCRL5, ZNF224, BAZ2B, AF131215.1, TSC22D2, REXO1L1P, TRAPPC3L, RPAP2, GNAI3, CEP290, DELEC1, FCF1P2, CCSER1, ARL6IP1, B3GALT1, RND3, ORC4, HTN3, BICD1,
MORC4, ORC3, RP11-261B23.2, ZC3H11A, RP11-673C5.1, SLC33A1, HMGCS1, ETNK1, KDM5A, EFHC1, SUCLG2P4, KCNE4, ANKRD20A19P, LINC02898, PRORP, EPPIN, NUDT16L2P, FAM111A, TMEM182, REST, RP1-76C18.1, ZNF532, AC011043.1, PTEN, IL7,
TMEM154, RP11-484L7.2, TASOR, TET2, DZIP3, SEPTIN7, NUDT3, PCDHA4, TRIB2, ARID4A, SOX6, STT3A, KMT2A, CAPZA2, SNRPGP10, CCNT1, F2RL3, CPN2, SHISA9, ARID2, SLFN12L, SRSF6, FBXL20, PAPOLA, MMP16,
RBPJ, MIR1915HG, FNDC3B, CERKL, IGDCC4, MPPED2, PCMTD2, ACVR2A, CALM2, XAF1, UGGT2, SOS2, PTPN4, SETBP1, ZNF154, DUX4L46, TP53INP1, RP11-203I2.2, OPHN1, NBPF10, RFX3, MIPOL1, WDPCP, GLYAT, CASP2,
ZNF286A, ZSCAN30, PXYLP1, CRACR2A, SHPRH, RP11-79D8.2, ARHGAP15, KIF20B, SMG1P4, FSIP2, RAB2B, SEC31A, TEX35, PGM3, MARCHF1, ARIH2OS, SPTLC3, DLG5, SPRY1, ZNF22, FBXL7, BMS1P1, FRK, DMTF1, STRN3,
FNBP1L, PCMTD1, CTNND1, FABP7, ZNF451, RP11-1023L17.1, SNCAIP, ULK4P1, KLF12, RPS5P2, AK9, SGPL1, SSBP2, AKAP13, SKIC3, SRSF3, LRP12, SBF2, DOCK11, FAM171B, JMJD1C, SHC4, MORF4L1, SPDYE2B, KIR3DX1

Transcription factor: ZNF827 (zinc finger protein 827)
